# Sturge-Weber syndrome

Organism: Homo sapiens
Source: Enrichr library Rare Diseases AutoRIF Gene Lists
Set type: genes associated with a disease
Resource: https://amp.pharm.mssm.edu/geneshot/

Genes (87):
- ERG (ETS transcription factor ERG)
- BCR (BCR activator of RhoGEF and GTPase)
- EMX1 (empty spiracles homeobox 1)
- ICAM1 (intercellular adhesion molecule 1)
- TPO (thyroid peroxidase)
- NSF (N-ethylmaleimide sensitive factor, vesicle fusing ATPase)
- GAN (gigaxonin)
- LUM (lumican)
- AIDA (axin interactor, dorsalization associated)
- PDGFRB (platelet derived growth factor receptor beta)
- FH (fumarate hydratase)
- C5 (complement C5)
- BRAF (B-Raf proto-oncogene, serine/threonine kinase)
- ECD (ecdysoneless cell cycle regulator)
- MSN (moesin)
- RPE (ribulose-5-phosphate-3-epimerase)
- TSC1 (TSC complex subunit 1)
- PALM (paralemmin)
- FGF2 (fibroblast growth factor 2)
- VEGFA (vascular endothelial growth factor A)
- SRI (sorcin)
- BAD (BCL2 associated agonist of cell death)
- FGFR2 (fibroblast growth factor receptor 2)
- MOS (MOS proto-oncogene, serine/threonine kinase)
- PKD2 (polycystin 2, transient receptor potential cation channel)
- PTEN (phosphatase and tensin homolog)
- SLA (Src like adaptor)
- CHM (CHM Rab escort protein)
- TUBB4A (tubulin beta 4A class IVa)
- POLE (DNA polymerase epsilon, catalytic subunit)
- ASL (argininosuccinate lyase)
- MMP9 (matrix metallopeptidase 9)
- MMP2 (matrix metallopeptidase 2)
- VHL (von Hippel-Lindau tumor suppressor)
- EPHA3 (EPH receptor A3)
- NF2 (NF2, moesin-ezrin-radixin like (MERLIN) tumor suppressor)
- BOC (BOC cell adhesion associated, oncogene regulated)
- C3 (complement C3)
- EGFR (epidermal growth factor receptor)
- SLC12A2 (solute carrier family 12 member 2)
- TGFB2 (transforming growth factor beta 2)
- SHH (sonic hedgehog signaling molecule)
- TSC2 (TSC complex subunit 2)
- RHO (rhodopsin)
- TRH (thyrotropin releasing hormone)
- SMARCA4 (SWI/SNF related BAF chromatin remodeling complex subunit ATPase 4)
- CD34 (CD34 molecule)
- NFE2L2 (NFE2 like bZIP transcription factor 2)
- DCC (DCC netrin 1 receptor)
- RASA1 (RAS p21 protein activator 1)
- HIF1A (hypoxia inducible factor 1 subunit alpha)
- RRH (retinal pigment epithelium-derived rhodopsin homolog)
- GNAQ (G protein subunit alpha q)
- CBLIF (cobalamin binding intrinsic factor)
- POR (cytochrome p450 oxidoreductase)
- SST (somatostatin)
- NF1 (neurofibromin 1)
- MTOR (mechanistic target of rapamycin kinase)
- MAG (myelin associated glycoprotein)
- LAT (linker for activation of T cells)
- NODAL (nodal growth differentiation factor)
- MAL (mal, T cell differentiation protein (MAL blood group))
- CPT2 (carnitine palmitoyltransferase 2)
- SCD (stearoyl-CoA desaturase)
- HEBP1 (heme binding protein 1)
- PIK3CA (phosphatidylinositol-4,5-bisphosphate 3-kinase catalytic subunit alpha)
- STH (saitohin)
- CYP1B1 (cytochrome P450 family 1 subfamily B member 1)
- AFP (alpha fetoprotein)
- LEFTY1 (left-right determination factor 1)
- SDHD (succinate dehydrogenase complex subunit D)
- CMC1 (C-X9-C motif containing 1)
- SRF (serum response factor)
- SDHB (succinate dehydrogenase complex iron sulfur subunit B)
- PITX2 (paired like homeodomain 2)
- ACADVL (acyl-CoA dehydrogenase very long chain)
- LEFTY2 (left-right determination factor 2)
- ANG (angiogenin)
- RET (ret proto-oncogene)
- MYB (MYB proto-oncogene, transcription factor)
- AGA (aspartylglucosaminidase)
- MARCO (macrophage receptor with collagenous structure)
- FGF8 (fibroblast growth factor 8)
- F2 (coagulation factor II, thrombin)
- RECK (reversion inducing cysteine rich protein with kazal motifs)
- IDE (insulin degrading enzyme)
- POMC (proopiomelanocortin)
